# ZNF432 (zinc finger protein 432)

Organism: Homo sapiens
Source: ChEA3 tissue library, circulatory
Content: genes co-expressed with the factor in samples of this tissue

Co-expressed genes (300):
ZNF773, DNAL1, RYR3, DENND2C, ZNF568, GRIK2, ZNF674, ZNF829, KLHL28, NUBPL, PGBD4, RSPH3, UFM1, YIPF6, PYGO1, BROX, NAALADL2, COQ10B, ARID5B, TMEM167B, TMEM41B, ANKRD42, SLC30A4, KIF3A, GIPR,
ZNG1E, THAP6, RSRC1, GCNT3, RP11-111M22.2, ZNF396, DCUN1D1, WDR31, A1BG, NEK5, PIK3C3, SRGAP1, MAP3K13, GDAP2, TMEM67, AS3MT, CFAP68, SRARP, TRAPPC2, RP11-762H8.2, ZNF766, DUSP19, ZNF844, PXYLP1, DR1,
CYP1A2, FBXL17, GSTO2, ZNF835, CAB39, CHST6, ZNF665, PTGES3L, ZNF527, TMEM68, PYROXD1, CYP3A5, MTPAP, HYKK, SDCCAG8, SDK2, AP1S3, VWA5B1, ZNF234, RO60, FBXO48, ZNF268, MTX3, CEP43, FAM227A,
ANKS4B, ANKRD45, RAB2B, GPM6B, CMB9-22P13.1, ZNF566, EIF4E, TRIM72, ABHD18, GPLD1, ALG14, PLA2G4D, CCDC158, XRRA1, DRC9, EIF5A2, ZNF320, TOGARAM2, MOGAT3, PLA2G12A, GOLM2, ZNF385C, GANC, MACC1, PDE4C,
ZNF121, MTHFD2L, CARMIL1, ZNF284, RHD, CA5A, NPFFR1, DTD2, PIAS2, AC000367.1, VENTX, RP5-1198O20.5, CHGB, PPM1K, NT5DC3, MEIS1, ZNF419, TMEM266, CRPPA, SEPTIN14, MEIOC, TTC39B, ZBTB8B, VDAC1P8, EML6,
ARK2N, ZNF826P, ETFBKMT, TSLIG2, LCTL, RSKR, GOLIM4, SCIN, CA6, ZC2HC1A, SLC30A7, UPB1, ZCCHC7, GNPDA2, ZNF563, CCR4, STRN3, RIC3, SLC16A4, OPRD1, ZNF540, CACNA1A, SLC36A2, CDC37L1, SPATA17,
MARVELD3, GTPBP10, NAPG, UQCRHL, SYT14, TMC4, SLC30A6, ZNF7, SPPL2A, CCDC170, ZNF333, SEC14L6, RUFY2, MCF2L2, THAP5, CDH7, PCDHGA8, WDR17, NANOG, FAM186A, SAR1B, PIGB, RFFL, MYO15A, NCMAP,
CSNK1G3, RP11-286N22.8, ERBB3, KCNA7, MIA2, RP11-10O17.1, NABP1, TMEM209, RP5-994D16.11, ZNF570, ARL6, PCDHGA1, ADGRD2, C12orf60, NADK2, C16orf54, ARIH1, INAVA, AKAP5, BCL2L14, RNASEH2B, TCEANC, LUZP2, ZNF578, ST8SIA1,
KCNJ14, ZNF493, BCDIN3D, DDX25, FRRS1L, RNF157, CFAP97D1, RP11-231P20.2, C3orf70, ZNF652, CHDH, ILDR2, STPG1, PEX13, DZANK1, FNIP1, LILRA2, ZCCHC8, CNNM2, CNR2, EFCAB11, AP003068.18, LRRC74B, MEFV, CYP4F8,
SLC5A5, SGPL1, ZBP1, ZNF626, TLR10, RP11-484L7.1, ZNF713, LRRC19, ABHD1, AC010287.1, KLK11, FOXL2NB, ZNF556, PLA2G2D, CHST5, LNPK, RP11-586D19.1, ZNF891, SAG, IZUMO1, ZNF383, VLDLR, CTC-281F24.3, ZNF660, RASSF6,
CARF, ACBD3, KLRK1, MSR1, ZKSCAN3, SUMO4, ANKS1B, DAAM1, TTYH1, SLC4A5, BCL11A, CLCC1, GPATCH2, GSDMA, C1orf167, METTL6, XPNPEP3, KLHDC1, FUT9, ACVR2B, DNAH7, KIR3DX1, ZNF345, DOP1B, C10orf67,
ZBED5, PTAFR, LPIN3, AL354828.1, ZNF286B, SEC14L5, PER2, CTD-2521M24.4, TCP11L1, AMY2B, CADM1, MIMS1, RC3H1, C2orf69, PCDHB1, ZNF382, LIPH, PHACTR1, FAM153CP, RP11-617J18.1, BCORP1, AC156455.2, ZNF662, ZNF677, C6orf132
